Organism: Homo sapiens
Source: Orphanet rare diseases and associated genes

Associated genes (1):
- TRPV4 (transient receptor potential cation channel subfamily V member 4): disease-causing germline mutation(s), PMID:20037587

Disease: Scapuloperoneal spinal muscular atrophy
A rare, genetic motor neuron disease characterized by predominantly motor axonal peripheral neuropathy manifesting with progressive scapuloperoneal muscular atrophy and weakness, laryngeal palsy, congenital absence of muscles, and, in some, skeletal abnormalities.
Identifier: ORPHA:431255
Parent terms: is a Genetic motor neuron disease
